Gene list: SLC25A25-AS1
Species: Homo sapiens
Database: Enrichr library lncHUB lncRNA Co-Expression
Set type: genes whose expression correlates most with the named gene across public RNA-seq samples
Resource: https://amp.pharm.mssm.edu/lnchub/

Genes (100):
ABCG5, ACADS, ADAP1, AGPAT2, AGXT, AMBP, AMT, ANG, ANKRD40CL, ANKS4B, APOC3, ASGR1, ASGR2, ASL, ATP10B, BAIAP2L2, BCL2L15, BDH1, C12orf43, C4BPB, C6orf136, C8G, CALML4, CAPN10, CAPN5,
CCL15, COX19, CYP2C18, CYP3A5, CYP4F12, DGAT1, EPS8L3, ESRRA, ETFB, EXOC3L4, F12, F2, FABP1, FGFR4, FHIP1B, FOXA2, FOXA3, GALT, GJB1, GLYCTK, GMDS, GOLT1A, GPR35, GPT, GPX2,
HDHD3, HNF1A, HNF4A, ITIH4, KLC4, KRTAP5-1, LGALS4, LLGL2, MCRIP2, MIGA2, MLXIPL, MOGAT3, MPST, MST1, MUC13, MYO7B, NR0B2, NR1I2, PDX1, PGCKA1, PLGLB1, PRAP1, PROC, PTGES2, PTPRH,
PXMP2, SCLY, SEC16B, SELENOO, SEMA4G, SERPINA10, SERPINA4, SGK2, SLC17A9, SLC25A25, SLC26A6, SLC2A8, SLC35D2, SLC39A5, SLC67A1, SPIRE2, TM4SF5, TMEM45B, TPRN, TRIM15, TSPAN8, TST, TTC38, VIL1, ZNF511-PRAP1
